GO term: spindle midzone
Species: Macaca mulatta
Database: Gene Ontology annotations
Description: The area in the center of the spindle where the spindle microtubules from opposite poles overlap.
Identifier: GO:0051233
Synonyms: central spindle; spindle equator
Parent terms: is a cellular anatomical structure; part of spindle
Child terms with annotated genes: mitotic spindle midzone (13); meiotic spindle midzone (1)
Aspect: cellular component
Evidence codes: IBA biological aspect of ancestor; IEA electronic annotation; ISS sequence or structural similarity

Genes annotated directly (4):
- CENPV (centromere protein V): is active in, IBA | located in, IEA
- PKP4 (plakophilin 4): located in, IEA; ISS
- RACGAP1 (Rac GTPase activating protein 1): is active in, IBA | located in, IEA
- UNC119 (unc-119 lipid binding chaperone): is active in, IBA | located in, IEA

Genes annotated directly: located in, IEA (15):
- ARL8A (ADP ribosylation factor like GTPase 8A)
- ARL8B (ADP ribosylation factor like GTPase 8B)
- CCDC69 (coiled-coil domain containing 69)
- CDC42 (cell division cycle 42)
- CDC6 (cell division cycle 6)
- CENPE (centromere protein E)
- CTDP1 (CTD phosphatase subunit 1)
- FIRRM (FIGNL1 interacting regulator of recombination and mitosis)
- GEM (GTP binding protein overexpressed in skeletal muscle)
- KIF14 (kinesin family member 14)
- KIF20B (kinesin family member 20B)
- LUZP1 (leucine zipper protein 1)
- MAP9 (microtubule associated protein 9)
- PLK1 (polo like kinase 1)
- RIF1 (replication timing regulatory factor 1)

Genes annotated directly: is active in, IBA (7):
AURKB H9H3J4 AURKA BIRC5 CDCA8 MAPRE1 MAPRE2

Further genes annotated to more specific terms (10):
- CTTN (cortactin)
- EML1 (EMAP like 1)
- HNRNPU (heterogeneous nuclear ribonucleoprotein U)
- INCENP (inner centromere protein)
- KIF18A (kinesin family member 18A)
- KIF18B (kinesin family member 18B)
- NUMA1 (nuclear mitotic apparatus protein 1)
- PRC1 (protein regulator of cytokinesis 1)
- RCC2 (regulator of chromosome condensation 2)
- TTC28 (tetratricopeptide repeat domain 28)
